Kinase: STK25 (serine/threonine kinase 25)
Organism: Homo sapiens
Source: KEA3, mentha library
Content: binding partners from mentha

Interacting proteins (56):
PROSER2, STK26, CAB39, APP, IKBKG, PPP2CA, ARV1, STRN3, SIKE1, MTPAP, MOS, MTMR6, CCNDBP1, ZNF598, STRN4, MOB4, STRN, CEP70, PBX2, CCM2, GORASP1, TCP1, ARL13B, PDCD10, FGFR1OP2,
ZDHHC17, IHO1, HBS1L, ACAD11, KIF20A, HSCB, TAOK2, UBE2D3, PKM, TAOK1, GOLGA2, STRIP1, YWHAZ, PTPN13, STK25, TRAF3IP3, PPP2R1A, PPP2R1B, DYNLL1, TRIM27, PPP2CB, SLMAP, USP36, LRRK2, MAPK9,
CTTNBP2, CTTNBP2NL, NEDD4, STK24, ACACA, STRIP2
